Rad17 RFC-like complex
Dictyostelium discoideum, Gene Ontology annotations

A pentameric protein complex related to replication factor C, which loads a trimeric complex of checkpoint proteins (known as the checkpoint clamp or 9-1-1 complex) onto DNA at damage sites; functions in DNA damage cell cycle checkpoints. In Schizosaccharomyces pombe the subunits are known as Rad17, Rfc2, Rfc3, Rfc4, and Rfc5, while in Saccharomyces cerevisiae the subunits are known as Rad24p, Rfc2p, Rfc3p, Rfc4p, and Rfc5p.

Identifier: GO:0031389
Synonyms: Rad17-RFC; Rad17-RLC; Rad24p RFC-like complex; RFC (Rad17)
Parent terms: is a protein-containing complex; part of chromosome
Aspect: cellular component
Evidence codes: IBA biological aspect of ancestor

Genes annotated directly (1):
- rad17 (hypothetical protein): part of, IBA
